Organism: Homo sapiens
Source: RegNetwork

Targets (1):
- ELOB (elongin B)

Regulator: ASB8 (ankyrin repeat and SOCS box containing 8)
